Organism: Caenorhabditis elegans
Source: WormEnrichr library Anatomic Associations WormBase 2018
Set type: genes associated with an anatomical structure

Genes (511):
acc-1, acc-2, ace-2, ace-3, ace-4, acr-15, acr-16, acr-18, add-1, age-1, aha-1, aho-3, amx-1, aptf-1, arr-1, arrd-17, arrd-4, asna-1, ast-1, bas-1, bra-1, C33A12.4, C39D10.5, calf-1, cam-1,
cank-26, casy-1, cat-1, cat-4, ceh-10, ceh-13, ceh-14, ceh-19, ceh-24, ceh-32, ceh-36, ceh-37, ceh-38, cex-1, cfi-1, che-1, che-6, che-7, cho-1, clc-6, clhm-1, cnb-1, cng-1, cng-2, cng-3,
cni-1, cnx-1, coel-1, cog-1, coq-8, crh-1, crtc-1, csk-1, cup-5, cylc-2, dac-1, daf-11, daf-2, daf-22, daf-25, daf-28, daf-37, daf-38, daf-41, daf-7, daf-8, dbl-1, dcar-1, deg-1, del-2,
del-3, del-4, dgk-3, die-1, dkf-1, dkf-2, dlc-2, dop-2, dop-3, dop-4, dop-5, dop-6, dsc-1, dyf-11, dyf-2, dyf-3, dylt-1, eat-4, efn-2, EGAP5.1, egl-19, egl-2, egl-30, egl-4, egl-43,
elpc-1, elpc-3, elt-2, eri-6, eri-7, ets-5, fax-1, fkh-2, fkh-8, flp-1, flp-10, flp-11, flp-12, flp-13, flp-18, flp-19, flp-20, flp-21, flp-22, flp-25, flp-4, flp-5, flp-6, flp-7, flp-8,
flr-4, fozi-1, frpr-18, frpr-4, fut-1, gbb-1, gcs-1, gcy-1, gcy-12, gcy-13, gcy-14, gcy-15, gcy-18, gcy-19, gcy-2, gcy-20, gcy-21, gcy-22, gcy-23, gcy-27, gcy-29, gcy-3, gcy-4, gcy-5, gcy-8,
glb-5, glna-3, glp-1, glr-1, glr-2, glr-5, goa-1, gon-1, gpa-1, gpa-10, gpa-11, gpa-13, gpa-14, gpa-15, gpa-2, gpa-3, gpa-4, gpa-5, gpa-6, gpa-9, gpc-1, grk-2, grld-1, gtr-1, gur-3,
H03A11.2, hda-3, hda-4, hen-1, hlh-10, hlh-14, hlh-2, hlh-29, hlh-34, hpl-2, hst-2, hst-6, ida-1, ift-81, ins-1, ins-22, ins-26, ins-3, ins-32, ins-35, ins-4, ins-5, ins-6, ins-7, ins-9,
inx-1, inx-12, inx-17, inx-18, inx-19, inx-6, inx-7, inx-8, inx-9, jbts-14, K07C11.10, kal-1, kap-1, kel-8, kin-29, kqt-3, kvs-1, lad-2, lag-2, lgc-35, lgc-55, lgc-57, lgc-58, lim-4, lin-11,
lin-4, lite-1, lst-1, lsy-2, lsy-27, mab-3, madd-4, magi-1, maph-9, mapk-15, mbr-1, mef-2, memo-1, mgl-1, mgl-3, mig-10, mir-124, mir-1821, mir-273, mir-34, mir-71, mir-791, mir-793, mks-5, mls-2,
mod-1, mod-5, mps-1, mps-2, mps-3, mps-4, mpz-1, msi-1, mut-7, mxl-3, myrf-1, ncam-1, ncr-1, ncs-1, ncx-4, ncx-6, ncx-7, nhr-253, nhr-36, nhr-38, nhr-50, nhr-67, nhr-69, nhr-79, nhr-83,
nkat-1, nlp-1, nlp-10, nlp-14, nlp-15, nlp-18, nlp-21, nlp-22, nlp-24, nlp-27, nlp-3, nlp-5, nlp-57, nlp-6, nlp-60, nlp-7, nlp-8, nlp-9, nmr-1, nphp-1, nphp-4, npr-1, npr-15, npr-17, npr-18,
npr-2, npr-22, npr-4, npr-5, npr-9, nrde-3, nssp-62, nssp-63, nsy-1, nsy-4, nsy-7, ntc-1, ntr-1, ntr-2, ocr-1, ocr-2, octr-1, odr-1, odr-10, odr-3, odr-4, odr-7, odr-8, oig-8, olrn-1,
ops-1, osg-1, osm-10, osm-3, osm-6, osm-9, pcrg-1, pde-1, pde-2, pde-5, pdf-1, pdf-2, pdfr-1, pef-1, peli-1, pept-3, pgp-2, pitp-1, pkc-1, pkc-2, plc-1, pnc-1, ptb-1, pxf-1, qdpr-1,
qui-1, R102.2, rab-6.1, rgs-3, rig-1, rig-3, rig-5, rig-6, riok-1, selt-1.1, selt-1.2, ser-1, ser-2, ser-3, ser-4, ser-5, ser-6, sgk-1, shn-1, skn-1, slo-1, slo-2, sma-6, snet-1, snf-11,
snf-5, sod-5, sox-2, sox-3, spin-3, sptf-1, sra-11, sra-13, sra-17, sra-39, sra-6, sra-9, srab-1, srab-14, srab-16, srab-24, srab-4, srab-9, srb-6, srbc-64, srbc-66, src-1, srd-1, srd-16, srd-17,
srd-23, srd-33, sre-1, sre-4, srg-30, srg-36, srg-37, srg-41, srg-47, srh-10, srh-132, srh-139, srh-142, srh-18, srh-220, srh-234, srh-25, srh-281, srh-68, srh-74, sri-14, sri-51, srsx-3, srsx-37, srtx-1,
sru-38, sru-4, srv-11, srx-43, srx-44, srx-47, srx-76, srz-1, srz-6, ssu-1, sto-3, str-1, str-163, str-199, str-2, str-220, str-3, str-44, svh-1, syd-9, syg-1, syg-2, tab-1, tax-2, tax-6,
tba-9, tbb-4, tbh-1, tbx-2, tdc-1, tmc-1, tol-1, top-1, tor-2, tph-1, trak-1, trp-2, trpa-1, trpa-2, trx-1, ttbk-3, ttbk-4, ttbk-5, ttbk-6, ttx-1, ttx-3, ttx-7, tub-1, tyra-2, tyra-3,
ugt-50, ugt-56, unc-103, unc-104, unc-116, unc-17, unc-2, unc-25, unc-29, unc-3, unc-30, unc-36, unc-37, unc-42, unc-43, unc-46, unc-47, unc-5, unc-6, unc-7, unc-8, unc-9, vab-1, vab-8, vdac-1,
vem-1, ver-2, wrk-1, Y55D5A.1, zig-1, zig-2, zig-3, zig-4, zig-5, ZK856.14, ztf-3

Set: lateral ganglion right neuron(WBbt:0005100)
